Gene list: vulval syncytia precursor(WBbt:0008289)
Species: Caenorhabditis elegans
Database: WormEnrichr library Anatomic Associations WormBase 2018
Set type: genes associated with an anatomical structure

Genes (35):
- alx-1 (Apoptosis-linked gene 2-interacting protein X 1)
- B0034.1 (Glycine rich superfamily member)
- cdf-1 (Cation diffusion facilitator family protein 1;Zinc transporter 1)
- ceh-20 (Homeobox protein ceh-20)
- cki-2 (Cyclin-dependent kinase inhibitor domain-containing protein)
- cwn-2 (Protein Wnt-2)
- dab-1 (PID domain-containing protein)
- daf-12 (Nuclear hormone receptor HR3;Nuclear hormone receptor family member daf-12)
- ddb-1 (DNA damage-binding protein 1)
- dep-1 (Receptor-type tyrosine-protein phosphatase dep-1)
- dre-1 (F-box domain-containing protein;F-box protein dre-1)
- ect-2 (Protein ECT2)
- egl-17 (uncharacterized protein)
- egl-18 (Putative transcription factor egl-18)
- eor-1 (C2H2-type domain-containing protein;Zinc finger protein)
- eor-2 (EOR-2)
- eps-8 (SAM domain-containing protein;SH3 domain-containing protein)
- lag-2 (Protein lag-2)
- let-765 (Protein strawberry notch homolog)
- lin-12 (lin-12/Notch intracellular domain)
- lin-17 (Frizzled-4)
- lin-36 (Protein lin-36)
- mab-5 (Homeobox protein mab-5)
- mir-84 (ncRNA)
- mom-2 (Protein mom-2)
- perm-5 (PERMeable eggshell)
- plx-1 (Sema domain-containing protein)
- R12E2.7 (uncharacterized protein)
- sel-2 (Putative neurobeachin homolog)
- selt-1.1 (Thioredoxin reductase-like selenoprotein T homolog selt-1.1)
- smp-1 (Sema domain-containing protein;Semaphorin-1A)
- sur-2 (Mediator of RNA polymerase II transcription subunit 23)
- vang-1 (Vang-like protein)
- W05B10.4 (Ras-associating domain-containing protein)
- zmp-1 (Matrix metalloproteinase-A)
